Organism: Homo sapiens
Source: miEAA, GO Annotations indirect mature

microRNAs (21):
hsa-miR-1249-5p, hsa-miR-1321, hsa-miR-149-3p, hsa-miR-26b-5p, hsa-miR-4433b-3p, hsa-miR-4510, hsa-miR-4728-5p, hsa-miR-4739, hsa-miR-4756-5p, hsa-miR-488-3p, hsa-miR-5681a, hsa-miR-6127, hsa-miR-6129, hsa-miR-6130, hsa-miR-6133, hsa-miR-6730-5p, hsa-miR-6785-5p, hsa-miR-6797-5p, hsa-miR-6883-5p, hsa-miR-7106-5p, hsa-miR-766-5p

microRNA set: membrane repolarization during SA node cell action potential (GO:0086052)
